Organism: Arabidopsis thaliana
Source: Gene Ontology annotations
Aspect: molecular function
Evidence codes: IDA direct assay

Genes annotated directly (1):
- PBS3 (Auxin-responsive GH3 family protein): enables, IDA PMID:19189963

GO term: N-vanillate-L-glutamate synthetase activity
Catalysis of the reaction: vanillate + L-glutamate + ATP = N-vanillate-L-glutamate + AMP + diphosphate + H+.
Identifier: GO:0052627
Parent terms: is a acid-amino acid ligase activity
